# Adrenoceptors R-HSA-390696

Organism: Homo sapiens
Source: Enrichr library Reactome 2022
Set type: genes taking part in a curated pathway
Resource: https://reactome.org/download-data

Genes (9):
ADRA1A, ADRA1B, ADRA1D, ADRA2A, ADRA2B, ADRA2C, ADRB1, ADRB2, ADRB3
